Organism: Homo sapiens
Source: ChEA3 tissue library, pancreas
Content: genes co-expressed with the factor in samples of this tissue

Co-expressed genes (300):
GALK2, METTL6, NMNAT1, FGGY, ZNF527, TADA2A, RP11-176H8.1, ZNF490, ZNF225, SGK3, IDO2, ABRAXAS1, ACSBG1, COX18, TOGARAM1, ZNF19, PUS7L, ZNF583, AP4S1, CTD-2554C21.2, DLEU1, KANSL1L, ZNF44, ZNF844, TMEM116,
WHAMMP3, SLC25A30, NFX1, NPAP1P2, ZNF101, ZNF835, EFCAB5, THAP6, ENPP6, ACSL6, RP11-111M22.2, WHAMMP2, GLIPR1L2, CA5B, NAPG, MTPAP, TMEM78, IFT38, PLEKHD1, ZNF347, RPL23AP82, DNAI4, SPATA6L, WDR93, EVI5,
PGBD2, ZNF557, NDUFA9, SIGLEC11, HNRNPA1P40, CFAP97D1, ZNF470, STPG1, TCEANC, TSEN2, INPP5B, RP11-586D19.1, PIK3C3, OR7D2, MLANA, HYKK, TTC39B, TTC16, EFCAB6, ST7L, ZNF549, SCAI, TMC2, FCAR, DET1,
PDE6A, SPATA31A7, KIF6, MR1, TCEANC2, SEPTIN14, ZNF675, CYP4F8, KLHL11, NPHP1, GPALPP1, DNAAF4, SLC1A6, ACBD7, RP11-44F14.1, ZNF843, SLC25A51, FAM47E, SV2C, FER, HYDIN, ADRA1A, CCDC27, TRPM7, NEK4,
NSUN4, IL12RB1, CCL16, DDHD1, MCPH1, CTB-167G5.6, PRSS40A, MCF2L2, PAAF1, SHISAL2A, VNN3P, POLK, ADGRD2, SMAD2, TDRD3, RP11-484L7.2, TIGD1, SPATA17, CD300LG, REDIC1, SPATA21, EFCAB12, PDILT, OMA1, FTO,
SPATA31C1, AK7, CHRNB4, ZNF791, AKAP6, ST8SIA5, ZNF37A, DYNAP, PPP5D1P, RNF125, SRARP, ABCC9, IRAK1BP1, CTCFL, BEST3, DNM1P46, LDHAL6CP, CCDC30, ZRANB3, MTO1, LINC02898, RNF115, C2orf92, KIAA0586, ZNF382,
CCDC32, SIGLEC8, SCIN, LPO, USP8, PLA2G2C, ARSG, TPTE2P2, ZNF280D, LILRA2, ZNF426, ZBTB37, CHRM5, RSPH3, HOMEZ, ASB4, PPIP5K2, BSND, LY9, C12orf76, SCRN3, DHX57, AMD1P4, PCCA, ZNF773,
CEACAM8, PRDM7, ZNF620, DTWD1, GSTO2, ZNF891, CPT2, STKLD1, KCNG4, CLN5, L2HGDH, EYA3, ZNF383, ZNF543, MPHOSPH9, HTRA4, TEX9, CARF, NANOG, ANGPT4, TMEM192, ANKRD36BP2, PXMP4, DRC9, ZNF674,
ZFP14, UEVLD, RASGEF1B, RP11-153I24.5, FAM221B, KLHL33, UGGT2, SLC36A3, MACROD2, RRP8, ZNF442, TEX35, FAM151B, DRC8, ZNF788P, SNIP1, CRX, DUSP19, SLC4A5, KLHL6, CYP1A2, SLC24A4, SEC14L6, NPAP1, ANKRD44,
LRRC57, DIS3L, ATCAY, TPK1, CCDC91, RP11-551L14.4, ZNF529, NDUFS1, RP11-286N22.8, KCTD19, TPH2, DDX25, FER1L5, PTPN20, ZC3H12D, MC2R, RP11-74M13.4, SIRPB1, PARP11, CCDC62, HERC1, XKR5, ESR2, FAM9B, ASPA,
HERC2P8, SYNPO2L, GRM6, RYR3, VTI1A, KLK2, SLC6A11, ZNF250, HELB, NXNL2, FITM2, ABHD1, ZNF766, ZNF439, AK9, METTL25, WDPCP, FAM120C, NPAP1P3, MCTP2, FAM186A, ADIPOQ, TCTN1, ACSM2B, RP11-646I6.3,
TTC7B, ZNF506, RP5-1063M23.3, FBXL4, XKR4, ZNF667, CA5A, RABGAP1L, GOLGA2P9, TSPAN10, RBM23, LYPD5, TCF23, INKA2, AC005154.7, USP33, ALG11, KIR3DX1, WDR7, OPRM1, ZNF660, TOR1AIP2, MPP4, MGAT4C, PPHLN1

Transcription factor: ZNF619 (zinc finger protein 619)
